nerve development
Sus scrofa, Gene Ontology annotations

The process whose specific outcome is the progression of a nerve over time, from its formation to the mature structure.

Identifier: GO:0021675
Parent terms: is a animal gross anatomical part developmental process; part of nervous system development
Child terms with annotated genes: cranial nerve development (20); nerve maturation (1); innervation (14)
Aspect: biological process
Evidence codes: IBA biological aspect of ancestor; IEA electronic annotation

Genes annotated directly (3):
- NPR2 (natriuretic peptide receptor 2): involved in, IEA
- NRP2 (neuropilin 2): involved in, IEA
- SEMA3F (semaphorin 3F): involved in, IEA

Genes annotated directly: involved in, IBA (5):
- BDNF (brain derived neurotrophic factor)
- DAG1 (dystroglycan 1)
- NGF (nerve growth factor)
- NTF3 (neurotrophin 3)
- NTF4 (neurotrophin 4)

Further genes annotated to more specific terms (28):
ACKR3, CHD7, CTNNB1, ECE1, EDN1, EDNRA, EGR2, FBXO45, GABRA5, GABRB3, HOXA1, ISL1, MAFB, NEUROG1, NPTX1, NRP1, NTRK1, PHOX2A, PLXNA1, PLXNA3, PLXNA4, POU4F1, PRKCG, SIX4, SULF1,
SULF2, TIFAB, TMEM126A
